Organism: Homo sapiens
Source: Human Phenotype Ontology gene annotations

Genes with this phenotype in their diseases (14):
- NDUFS2 (NADH:ubiquinone oxidoreductase core subunit S2): mitochondrial complex I deficiency, nuclear type 6 (OMIM:618228, 1/6)
- NDUFS4 (NADH:ubiquinone oxidoreductase subunit S4): mitochondrial complex I deficiency, nuclear type 1 (OMIM:252010, 1/1)
- PDHA1 (pyruvate dehydrogenase E1 subunit alpha 1): pyruvate dehydrogenase E1-alpha deficiency (OMIM:312170)
- MT-TT (mitochondrially encoded tRNA threonine): Lethal infantile mitochondrial myopathy (ORPHA:254857, frequent)
- SLC25A26 (solute carrier family 25 member 26): combined oxidative phosphorylation deficiency 28 (OMIM:616794)
- TRMU (tRNA mitochondrial 2-thiouridylase): Mitochondrial myopathy with reversible cytochrome C oxidase deficiency (ORPHA:254864, frequent)
- MT-TE (mitochondrially encoded tRNA glutamic acid): Mitochondrial myopathy with reversible cytochrome C oxidase deficiency (ORPHA:254864, frequent)
- RRM2B (ribonucleotide reductase regulatory TP53 inducible subunit M2B): mitochondrial DNA depletion syndrome 8a (OMIM:612075, 1/7)
- SLC25A4 (solute carrier family 25 member 4): mitochondrial DNA depletion syndrome 12B (cardiomyopathic type), autosomal recessive (OMIM:615418, 1/1)
- LRPPRC (leucine rich pentatricopeptide repeat containing): congenital lactic acidosis, Saguenay-Lac-Saint-Jean type (OMIM:220111, 1/10)
- TSFM (Ts translation elongation factor, mitochondrial): fatal mitochondrial disease due to combined oxidative phosphorylation defect type 3 (OMIM:610505, 2/2)
- COX16 (cytochrome c oxidase assembly factor COX16): mitochondrial complex IV deficiency, nuclear type 22 (OMIM:619355, 2/2)
- UQCC3 (ubiquinol-cytochrome c reductase complex assembly factor 3): mitochondrial complex III deficiency nuclear type 9 (OMIM:616111, 1/1)
- BCS1L (BCS1 ubiquinol-cytochrome c reductase complex chaperone): mitochondrial complex III deficiency nuclear type 1 (OMIM:124000, 1/2)

Phenotype: Severe lactic acidosis
A severe form of lactic acidemia.
Identifier: HP:0004900
Parent terms: is a Lactic acidosis
